Gene set: negative regulation of epidermal growth factor receptor signaling pathway
Species: Homo sapiens
Database: Harmonizome dataset GO Biological Process Annotations 2015
Description: Any process that stops, prevents, or reduces the frequency, rate or extent of epidermal growth factor receptor signaling pathway activity. (Gene Ontology, GO_0042059)
Link: http://amigo.geneontology.org/amigo/term/GO:0042059
Set type: biological process

Genes (43):
PSEN1, HGS, RNF115, STAM, SNX6, SPRY1, RPS27A, EGF, AP2B1, SOCS5, CBL, STAM2, ZFYVE28, RNF126, AP2A2, AP2A1, ERRFI1, DAB2IP, UBB, PTPN2, SOCS4, NUP62, CDC42, AP2M1, AP2S1,
SH3GL2, UBC, ARHGEF7, EPN1, UBA52, SPRY2, EPS15, RAB7A, TFAP2A, ZGPAT, PTPRJ, CLTA, SH3KBP1, CBLC, EGFR, GRB2, ITGA1, EPS15L1
